# snRNA binding (GO:0017069)

Organism: Caenorhabditis elegans
Source: WormEnrichr library GO Molecular Function AutoRIF
Set type: genes linked to the term through PubMed papers that mention both

Genes (80):
sart-3 htz-1 ife-1 henn-1 rde-12 wago-1 utx-1 sad-1 txdc-9 txl-1 smo-1 lin-14 pab-1 lig-4 rnp-3 nud-1 fsn-1 kin-29 anc-1 adr-2 cgh-1 adbp-1 rde-11 usip-1 rsd-6
daf-12 mys-1 hrpr-1 egl-15 rde-10 kgb-1 nrde-1 F15E6.3 mog-4 rrf-1 npp-9 ego-1 nrde-2 hrde-1 hpl-2 uaf-2 glh-1 nrde-4 ceh-22 alg-1 sun-1 odr-1 unc-84 cul-4 rnp-1
gld-1 ima-2 skn-1 sfa-1 oxi-1 prde-1 nhl-2 drh-3 nrde-3 gei-17 egl-4 lin-28 cki-1 mys-2 fem-3 emb-4 hbl-1 F46C5.9 set-25 tbx-37 snpc-4 nhr-40 ife-4 mog-2 rde-1
rnp-2 mes-2 tbx-38 daf-16 vig-1
